Disease: Bardet-Biedl syndrome 16
Species: Homo sapiens
Database: GenCC gene-disease validity submissions
Identifier: MONDO:0014444

Genes (1):
- SDCCAG8 (SHH signaling and ciliogenesis regulator SDCCAG8): moderate (autosomal recessive, Ambry Genetics); definitive (autosomal recessive, ClinGen) PMID:20835237 PMID:22190896; strong (autosomal recessive, Genomics England PanelApp); strong (autosomal recessive, Labcorp Genetics (formerly Invitae)) PMID:249984 PMID:250380
